TG(20:3n6/20:3(5Z,8Z,11Z)/22:5(7Z,10Z,13Z,16Z,19Z))
Homo sapiens, Harmonizome dataset HMDB Metabolites of Enzymes

Link: http://www.hmdb.ca/metabolites/HMDB53806
Set type: metabolite
Association: protein-metabolite associations by manual literature curation
Measurement: association by literature curation

Genes (34):
- CPT1A (carnitine palmitoyltransferase 1A)
- LIPG (lipase G, endothelial type)
- P4HB (prolyl 4-hydroxylase subunit beta)
- CPT1B (carnitine palmitoyltransferase 1B)
- CES1 (carboxylesterase 1)
- PNLIPRP2 (pancreatic lipase related protein 2 (gene/pseudogene))
- MTTP (microsomal triglyceride transfer protein)
- LIPC (lipase C, hepatic type)
- MGLL (monoglyceride lipase)
- LIPF (lipase F, gastric type)
- APOC3 (apolipoprotein C3)
- LPL (lipoprotein lipase)
- LIPE (lipase E, hormone sensitive type)
- MOGAT2 (monoacylglycerol O-acyltransferase 2)
- CETP (cholesteryl ester transfer protein)
- CPT2 (carnitine palmitoyltransferase 2)
- LIPA (lipase A, lysosomal acid type)
- CD36 (CD36 molecule (CD36 blood group))
- CEL (carboxyl ester lipase)
- APOE (apolipoprotein E)
- PLB1 (phospholipase B1)
- DGAT1 (diacylglycerol O-acyltransferase 1)
- APOB (apolipoprotein B)
- APOA5 (apolipoprotein A5)
- DGAT2 (diacylglycerol O-acyltransferase 2)
- PNLIP (pancreatic lipase)
- PNPLA4 (patatin like domain 4, phospholipase and triacylglycerol lipase)
- PNLIPRP1 (pancreatic lipase related protein 1)
- APOA4 (apolipoprotein A4)
- MOGAT1 (monoacylglycerol O-acyltransferase 1)
- PNPLA3 (patatin like domain 3, 1-acylglycerol-3-phosphate O-acyltransferase)
- APOA1 (apolipoprotein A1)
- SLC27A1 (solute carrier family 27 member 1)
- MOGAT3 (monoacylglycerol O-acyltransferase 3)
